Set: Familial isolated trichomegaly ORPHA:411788
Species: Homo sapiens
Database: Enrichr library Orphanet Augmented 2021
Set type: genes associated with a disease
Resource: http://www.orphadata.org/

Genes (101):
TMEM45A, MORC4, NEXN, SPOCD1, APCDD1L, HERC2P8, GREM1, LCTL, C4orf36, SMURF2, CLDN11, ANKRD30B, PGM5P2, OXTR, MCFD2, GRAMD4P3, NME7, NLRP10, OR4A14P, MPP4, PSG5, CPA4, INSYN2B, FBXL2, HMGA2,
FKBP14, SPRED3, MYPN, CFAP299, CMKLR2, GDF5, RPL23AP82, AC009237, MARCHF4, NAV3, NEGR1, BEND6, AXL, IL11, FLRT2, DSEL, PRR16, HERC4, COL8A1, FKBP9P1, WTIP, KIRREL3, LINC00933, HACD1, AC008565,
TTL, KATNAL1, LRRD1, MOK, AC009238, ZBTB8A, VGLL3, SCUBE3, GJC1, PTPN14, FGF5, AC063976, KRT34, LETM2, ABL2, RPLP0P2, ITGA11, FMN2, AC007040, SNAPC1, CFAP54, RPSAP52, NALCN, HERC2P5, PCDHGA8,
NEDD4, AC004231, BLID, GSG1, TBC1D8B, TPTE2P2, LRP12, ADAMTS6, GDNF, CCBE1, ARHGAP22, ARSK, P4HA3, POPDC1, TSPAN10, RBMS3, RAB3B, SRGAP1, PSG7, PCDHGA6, AC156455, CLMP, PSG1, DCBLD2, CDK15,
BDNF
